Organism: Homo sapiens
Source: Harmonizome dataset TISSUES Text-mining Tissue Protein Expression Evidence Scores
Set type: tissue
Association: protein-tissue associations from automated text-mining of biomedical literature
Measurement: association by text-mining

Genes (182):
KRT19, PPFIBP2, KRT7, SNAPC4, SNAPC2, SPATA20, AFP, S100A4, GGT1, DLAT, CX3CL1, SPRR2A, PDHX, GPBAR1, ALB, MUC2, MIR98, ONECUT1, UTP4, SLC10A1, LDOC1, KRT39, CFTR, HNF1B, NR1H4,
TLR4, HES6, ADH6, PKHD1, SOCS4, MUC1, CDKN1A, NOTCH2NLA, TFF3, NOTCH2, IL6, ARL6, CX3CR1, PDK4, CCL2, TGFB1, SLC10A2, SBDS, HES1, AMOTL2, ICAM1, TLR3, DEFB1, STAT3, HNF1A,
SOX9, CDH1, MUC5B, FOXF1, TNF, AK7, GCFC2, AMOTL1, IRAK3, TNFSF10, MYD88, HNF4A, TNFRSF6B, SOCS6, MKS1, EPCAM, CD44, NCAM1, CLDN7, VSIG4, SCTR, KRT14, TMEM67, CYP7A1, OGDH,
MUC6, MET, GSTA3, JAG1, GSTA4, GSTA2, GSTA1, GRHL2, ABCB4, HGF, RIGI, KLB, DMBT1, CDKN2A, CD79A, ALPG, ALPL, ALPP, DNA2, CD58, LY96, GGT2P, AK6, CD68, TICAM1,
HLA-C, CXCR6, AMOT, NOTCH1, PKD1, PCNA, SLC5A1, FN1, P2RY1, SQSTM1, GSTP1, FASLG, P2RY2, MIR21, MIR17, ABCC2, CYP1A1, ATP8B1, SERPINA1, NHERF1, IRAK1, CXCL8, SLC4A2, TP53, FOXA3,
MIR19A, INVS, WASL, PPARG, BAX, WWTR1, FOXM1, DPP4, LAMP1, PIGR, SYNM, FKBP2, TERT, MIR22, TNFSF15, GZMB, CD40, IL22RA1, RDX, GRB2, HHEX, RBPJ, MUC4, CPS1, CD40LG,
SRC, IL1B, SUV39H1, TIRAP, CD4, IGF2R, TNFRSF10A, NOTCH3, VCAM1, SPINT1, RGMB, PRDM2, HLA-DQA2, SMAD3, CLTC, HLA-DQA1, DLK1, PDZK1, DDR2, PTGS2, ITGA1, TLR1, YAP1, SPP1, EBAG9,
CXCR3, EGFR, MUC7, GDF2, MAVS, PTPRN2, GOT1

Gene set: biliary epithelial cell
